Organism: Arabidopsis thaliana
Source: Gene Ontology annotations
Aspect: molecular function
Further genes annotated only to more specific terms: 2733
Evidence codes: IBA biological aspect of ancestor; IDA direct assay; IEA electronic annotation; IMP mutant phenotype; ISS sequence or structural similarity

Genes annotated directly (9):
- AT5G19850 (alpha/beta-Hydrolases superfamily protein): enables, IDA PMID:40036548; IBA
- AT4G17620 (glycine-rich protein): enables, IDA PMID:31777937
- PLP6 (PATATIN-like protein 6): enables, IDA PMID:32859754
- AT4G29680 (Alkaline-phosphatase-like family protein): enables, IBA; IEA
- AT4G36530 (alpha/beta-Hydrolases superfamily protein): enables, IDA PMID:40036548
- AT1G47370 (Toll-Interleukin-Resistance (TIR) domain family protein): enables, IMP PMID:35597242
- AT4G34215 (carbohydrate esterase, putative (DUF303)): enables, ISS PMID:16301800
- NUDX13: enables, IDA PMID:17824959; IEA
- LysoPL2 (lysophospholipase 2): enables, IDA PMID:22915575

Genes annotated directly: enables, IEA (254):
PAP29, PAP6, AT3G23570, PP2A-4, AT1G33270, NUDT16, PAP18, PAP23, AT4G19420, NUDT22, APY1, AT4G01040, LOG4, TOPP7, AT5G45170, AT1G49740, ChiC, PAP13, AT1G20720, PYD2, LOG5, NUDX25, AT3G07930, AT4G22305, PP5.2,
NUDT12, PAP25, AT3G26430, MMH-1, UAH, AT3G05910, DCP2, AT3G23600, AT1G80850, AT2G46930, ILR1, AT1G19480, PYR4, AT4G24730, AT5G07810, PAP12, AT5G57970, ASPGA1, AT5G23870, PAP3, AT1G05120, SLP1, BSL1, AT1G52695, AT4G00590,
AT1G09195, BSL2, PAP26, AT2G25870, AT1G66860, AAH, AT3G48540, AT5G58200, AT5G28050, AT1G28120, AT4G19800, NUDT5, AT3G15650, AT1G13635, AT3G01410, AT3G09405, PAP20, AT1G44820, SLP2, AT5G28210, GGH2, PAP19, AT1G47786, NUDX26, AT5G20060,
AT4G11800, PAP21, PAP11, AT4G36945, AT3G09960, APY2, NUDT7, AT3G05300, CHR34, AT4G19770, AT4G29630, AT1G47780, AT3G47830, AT4G19740, PAP28, AT4G23000, AT3G09410, TOPP5, PAP24, NUDX1, AtCDC48B, AT1G13750, AT4G19720, AT1G14250, NUDT21,
AT1G14240, MRE11, TOPP1, ILL2, CXE13, AT4G34920, AT5G10900, AT1G13680, AT3G62060, AT1G11100, GAT1_2.1, TGA6, AT4G38690, NUDX23, AT5G42905, EDA16, AQI, AT3G16600, AT4G19750, FYPP3, AT4G29570, OXP1, LOG8, NUDT10, PP2A-1,
DML3, CXE5, AT5G26670, AT5G08110, AT1G19190, PAP9, AT2G02970, PyrD, AT5G45280, NUDX15, AT5G14450, AT1G09550, NUDT4, AT1G75090, AT4G19730, AT1G56670, CHR18, SRS2, PAP10, PAP16, NodGS, PAP27, AT5G51080, TOPP2, PAP15,
MTM2, LOG6, AT5G01290, LOG3, ASPGB1, NUDX19, CDA1, AT1G25230, PP2A, TOPP4, AT4G39970, AT3G12710, LOG1, AT4G34930, LOG7, TOPP8, NUDT6, PAP5, PAP22, AT1G15970, AT4G29640, PPX1, TOPP3, PAP8, AT3G09100,
IAR3, URE, PPX2, ALN, PAP7, DBR1, AT3G03305, GGH3, AT3G48420, PP2A-2, PEPC1, AT4G29620, LBA1, ILL5, AT4G19820, AT4G19180, AT4G29530, AT3G50880, FYPP1, AT1G75230, BSL3, AT5G19630, AT5G44680, AT1G79890, AT1G72880,
AT5G03370, AtCDC48C, ABO6, CDC48, AT1G20750, NUDT18, PAP14, GGH1, AT5G13520, CXE12, AT4G19410, AT4G14930, AT3G09970, AT1G51300, ILL1, AT1G53710, AT5G38200, AT1G52700, AT1G44180, AT2G32520, MTM1, AT4G17830, AT1G14230, PAP17, XPB1,
AT5G61540, TOPP9, MES1, AT1G09390, TOPP6, AT1G49640, NUDX27, AT4G19760, DCL1, LOG2, PP2A-3, PP7, FXG1, AT1G48120, AT1G24090, BSU1, CXE18, emb2191, PAP2, XPB2, AT2G35450, AT1G35420, SOBER1, PS2, NUDT8,
AT1G57590, AT2G03550, AT4G12740, AT1G49650

Genes annotated directly: enables, IBA (40):
AT1G09280, AT1G15490, AT1G52750, AT1G62660, AT1G74010, AT1G80280, AT2G26750, AT3G05600, AT3G51000, AT3G51440, AT3G51450, AT3G57010, AT3G57020, AT3G57030, AT4G02340, AT4G15955, AT4G15960, AT4G24140, AT4G24380, AT4G29690, AT4G29700, AT5G17720, AT5G17780, AT5G22020, AT5G39220,
AT5G41900, AT5G53050, AT5G65400, ATBETAFRUCT4, AXR4, BDG1, LAP3, PLP9, SS2, SS3, SSL1, SSL2, SSL3, SSL4, YLS2

Genes annotated directly: enables, IEA; IBA (14):
- AT1G47480 (alpha/beta-Hydrolases superfamily protein)
- AT1G68620 (alpha/beta-Hydrolases superfamily protein)
- AT2G45600 (alpha/beta-Hydrolases superfamily protein)
- AT2G45610 (alpha/beta-Hydrolases superfamily protein)
- AT3G27320 (alpha/beta-Hydrolases superfamily protein)
- AT5G06570 (alpha/beta-Hydrolases superfamily protein)
- CXE16 (carboxyesterase 16)
- CXE17 (carboxyesterase 17)
- CXE20 (carboxyesterase 20)
- GID1A (alpha/beta-Hydrolases superfamily protein)
- GID1B (alpha/beta-Hydrolases superfamily protein)
- GID1C (alpha/beta-Hydrolases superfamily protein)
- ILL3 (IAA-leucine-resistant (ILR1)-like 3)
- ILL6

GO term: hydrolase activity
Catalysis of the hydrolysis of various bonds, e.g. C-O, C-N, C-C, phosphoric anhydride bonds, etc.
Identifier: GO:0016787
Parent terms: is a catalytic activity
Child terms with annotated genes: peptidase activity (560); hydrolase activity, acting on ester bonds (973); hydrolase activity, acting on glycosyl bonds (519); hydrolase activity, acting on ether bonds (8); hydrolase activity, acting on carbon-nitrogen (but not peptide) bonds (127); hydrolase activity, acting on acid anhydrides (854); hydrolase activity, acting on carbon-carbon bonds (3); hydrolase activity, acting on phosphorus-nitrogen bonds (2); serine hydrolase activity (191); protein-phosphatidylethanolamide deconjugating activity (4); hydrolase activity, acting on carbon-sulfur bonds (3); cytosine C-5 DNA demethylase activity (2); palmitoyl hydrolase activity (8)
